NMDA glutamate receptor activity
Caenorhabditis elegans, Gene Ontology annotations

A cation channel that opens in response to binding by extracellular glutmate, but only if glycine or D-serine is also bound and the membrane is depolarized. Voltage gating is indirect, due to ejection of bound magnesium from the pore at permissive voltages.

Identifier: GO:0004972
Synonyms: N-methyl-D-aspartate selective glutamate receptor activity; NMDA receptor
Parent terms: is a glutamate-gated receptor activity; is a voltage-gated monoatomic ion channel activity
Aspect: molecular function
Evidence codes: IBA biological aspect of ancestor

Genes annotated directly (1):
- nmr-2 (Ionotropic glutamate receptor C-terminal domain-containing protein;PBPe domain-containing protein): enables, IBA
